ZBTB17 (zinc finger and BTB domain containing 17)
Homo sapiens, ChEA3 tissue library, colon

Content: genes co-expressed with the factor in samples of this tissue

Co-expressed genes (300):
SLC75A1, TRABD, COPE, WASH3P, NRF1, KXD1, MUS81, BORCS8-MEF2B, SPSB3, BABAM1, SGSM3, RANBP3, B3GAT3, STX5, BRK1, DHX16, MTG1, SNAPC2, NDUFA7, CHMP6, PIN1, CCDC159, MRPL43, CYTH1, ATAT1,
RABGGTA, USF1, TBC1D10A, CDPF1, TP53I13, SIRT7, MED16, GALT, JOSD2, COMMD7, RAD23A, AUP1, FKBP2, TMEM175, REEP4, AC241585.1, POLR2I, C19orf53, DDX49, SNURF, RP11-77K12.1, FLYWCH2, GTF3C5, PRMT2, LRRC24,
XRCC1, ZFPL1, NDUFC2-KCTD14, RP11-20I23.3, RBX1, BIN3, HAUS7, RNF25, SLC29A3, CARD19, METTL26, OST4, F8A3, CIAO3, MIF4GD, NELFE, PEX16, TMEM143, CLPTM1, PEX14, IGFLR1, YIPF2, BBS1, DPM2, OTUB1,
RPS28, C1orf52, ZNF282, C8orf82, SGF29, LYPLA2, MAP1LC3A, CDK2AP2, ZNF606, ZNF576, PFN1, CDK9, BLOC1S4, RNASEK, ABHD8, RETREG3, MRPL34, WBP1, EWSR1, BOLA3, PIK3R2, AC011513.3, TMUB1, TMSB4XP4, ABHD14B,
PPDPF, C20orf96, EMC4, RPP25L, UBE2L5, TRIP4, PLPP6, NDUFB11, RNF5, ATP6AP1, NDUFA3, OSGIN1, TTLL4, SLC35A4, C14orf119, GSS, ABCC11, TMEM134, GOLGA7, STK16, RP5-874C20.8, SH3BGRL3, MARCHF3, CCL15-CCL14, HCFC1R1,
PLPBP, ZNF691, ELL, STXBP2, SNU13, MTLN, DCAKD, OXNAD1, C1orf210, GNG5, CAAP1, PMF1-BGLAP, PRSS3, PPOX, ZNF687, FARS2, GPANK1, ADRM1, DNAJC4, RP11-196G11.1, ZBTB45, CPSF4, PHF11, LMF1, DNAJC17,
PCTP, DTNBP1, GARIN5A, EXOSC5, NPRL2, SLC22A17, ST6GALNAC4, DNAJC15, SPATA2L, TRPT1, NOL7, EIF2B1, C2orf76, DCAF6, CAMTA1, RP11-561C5.4, C14orf93, LAMTOR1, MSL2, RGS10, MRPL2, ZNF706, CH507-9B2.1, ATP5PF, IQSEC2,
CUX1, COA4, NDUFB10, ZNF232, C1orf162, DAD1, COG1, INTS4, AC104532.2, ZNF672, PIP4K2C, JMJD7, MCEE, DDX20, PAM16, ZNF346, CCDC61, TCHP, ZNF226, TRAPPC14, IFI35, ARAF, NDUFB6, RP11-371E8.4, FOLR2,
DOK1, B3GNT8, SPIB, ADGRF3, ZNF775, CTC-487M23.8, PARP3, MRFAP1L1, NPHP3-ACAD11, TMED5, UBXN11, RP11-849H4.2, SUPT7L, OGDH, SCAF1, SYNJ2BP-COX16, UBQLN4, DR1, RP11-244H3.4, RSBN1L, CARD16, TBCB, TAB1, UBASH3A, ECD,
BAD, FXYD5, RP11-80H5.5, CHCHD5, MORN2, FSAF1, DPY19L2P3, TPP1, CARINH, DHRS4, NAA38, WDR83OS, RPH3AL, RNF146, ANKMY1, AC004980.7, PBDC1, MAGEH1, ABCC10, PRXL2B, ZNF767P, DDX12P, AK8, SPA17, UBALD1,
CCR10, COPS5, SUPT3H, RNF122, MPV17, ATP23, PPP1R7, MED25, UBA5, RP11-497H16.7, AIFM2, ZFPM1, METAP1, PSMD10, REXO4, AL358852.1, PRR15L, DYNLT2, STK11IP, TMEM69, MED22, C9orf152, RP11-404P21.8, ARL6IP6, RP4-613B23.5,
IFFO1, TMEM230, FCHSD1, MRPL53, RIN1, UBE2E2, ADGRG1, GATB, TREX1, TPST2, EAF2, TAPBP, RP11-302M6.4, POMK, FAM110A, GMPPA, GTF2E1, OLFML3, SQOR, MAPK7, BACC1, TSLIG1, E4F1, CMTM7, EXOSC3
